GO term: regulation of insulin-like growth factor receptor signaling pathway
Species: Rattus norvegicus
Database: Gene Ontology annotations
Description: Any process that modulates the frequency, rate or extent of insulin-like growth factor receptor signaling.
Identifier: GO:0043567
Synonyms: regulation of IGF receptor signaling pathway; regulation of IGF receptor signalling pathway; regulation of insulin-like growth factor receptor signalling pathway
Parent terms: is a regulation of signal transduction
Regulates: regulates insulin-like growth factor receptor signaling pathway
Child terms with annotated genes: positive regulation of insulin-like growth factor receptor signaling pathway (12); negative regulation of insulin-like growth factor receptor signaling pathway (9)
Aspect: biological process
Evidence codes: IBA biological aspect of ancestor; IC inferred by curator; ISO sequence orthology; ISS sequence or structural similarity

Genes annotated directly (4):
- Ghrhr (growth hormone releasing hormone receptor): acts upstream of or within, ISO
- Igfbp2 (insulin-like growth factor binding protein 2): involved in, IC PMID:2974285; ISS; IBA
- Pou1f1 (POU class 1 homeobox 1): acts upstream of or within, ISO
- Zfand2b (zinc finger AN1-type containing 2B): involved in, ISO

Genes annotated directly: involved in, IBA (5):
- Igfbp1 (insulin-like growth factor binding protein 1)
- Igfbp3 (insulin-like growth factor binding protein 3)
- Igfbp4 (insulin-like growth factor binding protein 4)
- Igfbp5 (insulin-like growth factor binding protein 5)
- Igfbp6 (insulin-like growth factor binding protein 6)

Further genes annotated to more specific terms (17):
- Atxn1 (ataxin 1)
- Gh1 (growth hormone 1)
- Phip (PHIP subunit of CUL4-Ring ligase complex)
- Bmp2 (bone morphogenetic protein 2)
- Cdh3 (cadherin 3)
- Igf1 (insulin-like growth factor 1)
- Cilp (cartilage intermediate layer protein)
- Trim72 (tripartite motif containing 72)
- Ar (androgen receptor)
- Bmp5 (bone morphogenetic protein 5)
- Ghsr (growth hormone secretagogue receptor)
- Wnt1 (Wnt family member 1)
- Nkx3-1 (NK3 homeobox 1)
- Inppl1 (inositol polyphosphate phosphatase-like 1)
- Atxn7 (ataxin 7)
- Ift88 (intraflagellar transport 88)
- Myorg (myogenesis regulating glycosidase)
